Organism: Mus musculus
Source: MSigDB 2026.2.Mm, GO biological process

Members (31):
Apol10a, Apol11a, Apol9b, Camp, Cxcl5, Defb42, Epx, Igtp, Il33, Irgm1, Irgm2, Ltf, Marchf2, Mbl1, Mbl2, Mcoln1, Mpeg1, Mtor, Muc19, Nfkb1, Nod2, Ppp3cb, Rasgrp4, Romo1, Slc15a2,
Sting1, Tfeb, Tlr2, Tlr6, Umod, Ywhaz

Gene set: GOBP_ANTIBACTERIAL_INNATE_IMMUNE_RESPONSE
antibacterial innate immune response
Exact source: GO:0140367
